# Mental Disorders, Severe

Organism: Homo sapiens
Source: DisGeNET, all sources
Class: Mental or Behavioral Dysfunction

Score 0.3 or more (12):
- COMT (catechol-O-methyltransferase)
- DDC (dopa decarboxylase)
- IFNA2 (interferon alpha 2)
- LMX1B (LIM homeobox transcription factor 1 beta)
- MAOA (monoamine oxidase A)
- NOS1 (nitric oxide synthase 1)
- ABCB1 (ATP binding cassette subfamily B member 1)
- POMC (proopiomelanocortin)
- TRPC6 (transient receptor potential cation channel subfamily C member 6)
- XK (X-linked Kx blood group antigen, Kell and VPS13A binding protein)
- DGCR8 (DGCR8 microprocessor complex subunit)
- DTNBP1 (dystrobrevin binding protein 1)

Score below 0.1, mostly text-mined (14):
- BDNF (brain derived neurotrophic factor)
- TNF (tumor necrosis factor)
- OPN1SW (opsin 1, short wave sensitive)
- CRP (C-reactive protein)
- GSTM1 (glutathione S-transferase mu 1)
- GSTT1 (glutathione S-transferase theta 1)
- IL1A (interleukin 1 alpha)
- IL1B (interleukin 1 beta)
- IL1RN (interleukin 1 receptor antagonist)
- HPGDS (hematopoietic prostaglandin D synthase)
- ACOT13 (acyl-CoA thioesterase 13)
- SLCO6A1 (solute carrier organic anion transporter family member 6A1)
- CMYA5 (cardiomyopathy associated 5)
- GSTK1 (glutathione S-transferase kappa 1)

UMLS: C4046029
